Organism: Homo sapiens
Source: Probes & Drugs

Targets (4):
- JAK1 (Janus kinase 1): biochemical pActivity 5.88
- JAK2 (Janus kinase 2): biochemical pActivity 6.0
- JAK3 (Janus kinase 3): covalent; biochemical pActivity 8.77; cellular pActivity 6.1
- TYK2 (tyrosine kinase 2): biochemical pActivity 5.55

Compound: PD169571
